Gene list: wnt
Species: Homo sapiens
Database: Harmonizome dataset GeneRIF Biological Term Annotations
Set type: biological term
Association: gene-biological term associations from literature-supported statements describing functions of genes
Measurement: association by literature curation

Genes (397):
ABCB1, ACP1, ADGRE5, ADIPOQ, AHSA1, AKT1, AMER1, AMER2, AMER3, ANP32A, ANTXR1, APC, APC2, APCDD1, APP, AR, ARL6, ARMCX3, ARRB2, ASCL1, ATOH1, AXIN1, AXIN2, BAMBI, BCL9,
BCL9L, BGN, BICC1, BMI1, BMP1, BMP15, BMP2, BMP4, BRAF, BRCA1, BRI3, BTRC, CAPRIN2, CASR, CBL, CCAT2, CCN1, CCN3, CCN4, CCN5, CCND1, CCNY, CD1A, CD34, CD44,
CD82, CDC25A, CDH1, CDH17, CDH2, CDH3, CDKN1A, CDX2, CEACAM1, CFLAR, CGA, CITED1, COL11A2, COL1A1, COL2A1, CREBBP, CRIPTO, CRMP1, CSNK1E, CTBP1, CTHRC1, CTNNA1, CTNNB1, CTNNBIP1, CTNNBL1,
CTNND1, CUX1, CXCL12, CXCR4, DAB2, DACT1, DACT2, DCDC2, DDX6, DEFA5, DHH, DISC1, DIXDC1, DKK1, DKK2, DKK3, DKK4, DNMT1, DOCK3, DPAGT1, DRAXIN, DRD2, DVL1, DVL2, DVL3,
EGFR, EMILIN2, EMX2, EPCAM, EPM2A, ERG, ESR1, ESR2, EZH2, FAS, FBXL20, FGF1, FGF19, FGF20, FGFR1, FHL2, FILIP1, FKBP4, FLCN, FLT3, FOXQ1, FRZB, FTO, FXYD5, FZD1,
FZD4, FZD5, FZD6, FZD7, FZD8, FZD9, GATA6, GCK, GDF5, GJA1, GLI1, GLUL, GNA15, GNAS, GPC3, GPC6, GRB10, GRB2, GRK5, GRK6, GSK3A, GSK3B, GSKIP, HAS1, HBP1,
HDAC3, HECTD1, HES5, HGF, HIF1A, HNF1A, HNF4A, HOXB9, HPRT1, HSP90AA1, IFNG, IFT88, IGF1, IGF2BP1, IGFBP7, IHH, IL1B, IL6, INS, IQGAP1, IRF6, ITCH, JADE1, JAKMIP1, JUN,
JUP, KCTD1, KHSRP, KIF3A, KIT, KL, KMT5A, KRAS, KREMEN1, KRT13, KRT7, LATS1, LATS2, LDLR, LEF1, LGALS3, LGR4, LGR5, LINS1, LRP1, LRP4, LRP5, LRP6, LRP8, LRRFIP2,
LZTS2, MAML1, MAP3K1, MAP3K7, MAPK1, MAPK3, MAPK7, MAPT, MDFIC, MESD, METAP2, MIR142, MIR148A, MIR17, MIR203A, MIR21, MIR29A, MIR29B1, MIR29C, MIR34A, MITF, MMP14, MMP2, MS4A1, MSI1,
MSX2, MUC1, MYC, MYCN, MYOC, NAA10, NEDD4L, NFKB1, NHERF1, NHLRC1, NIPBL, NKD2, NKX2-3, NLK, NODAL, NOG, NOTCH1, NOTCH2, NOTUM, NPHP4, NUMB, NXN, OLFM1, OLIG2, PAK1,
PCDH11Y, PCDHA@, PCDHB@, PCDHG@, PCLAF, PDGFA, PDIA3, PEG3, PIK3CA, PLD1, PLD2, PORCN, POU5F1, PPARG, PPP1R12A, PPP2R2A, PPP2R3A, PRKCD, PROM1, PSEN1, PTEN, PTH, PTH1R, PTK7, PVALB,
RAC1, RACK1, RARRES1, RGS3, RIPK4, RNF146, RNF185, RNF43, ROCK1, ROR2, RPRD1A, RPRD1B, RSPO1, RSPO2, RUNX2, RUNX3, S100B, SALL1, SATB1, SCN5A, SDC1, SDCBP, SEC63, SETD1A, SFRP1,
SFRP2, SFRP4, SFRP5, SHC1, SHH, SIRT1, SLC39A14, SMAD2, SMAD3, SMARCA1, SMARCD3, SMC2, SNAI1, SNAI2, SOST, SOX1, SOX17, SOX2, SOX4, SOX7, SOX9, SPATS1, SPP1, SRSF3, SSBP2,
STAT3, STK11, SUFU, SULF1, SULF2, SYNE2, TADA2A, TADA3, TBL1X, TBL1XR1, TBX3, TCF3, TCF4, TCF7, TCF7L1, TCF7L2, TDG, TERT, TGFB1, TJP2, TLE3, TLX3, TMEM198, TMEM88, TMEM8B,
TMPRSS2, TMSB4X, TNF, TNFRSF19, TNFSF10, TNFSF11, TNIK, TNKS, TNKS2, TP53, TP63, TPPP, TRABD2A, TRIB2, TRRAP, TWIST1, TXNIP, UBE3A, USP34, USP4, VDR, VENTX, VHL, VIM, VLDLR,
WFDC1, WIF1, WLS, WNT1, WNT11, WNT16, WNT2, WNT2B, WNT3, WNT3A, WNT4, WNT5A, WNT7A, WNT7B, WNT9A, WT1, WWTR1, YAP1, YWHAB, YY1, ZEB2, ZNRF3
